Organism: Mus musculus (genes given as human orthologs)
Source: Harmonizome dataset BioGPS Mouse Cell Type and Tissue Gene Expression Profiles
Set type: cell type or tissue
Association: gene-cell type or tissue associations by differential expression of gene across cell types and tissues
Measurement: gene expression by microarray

High expression (760):
OVOS2P, OR10H1, OR2AG2, RNF182, MPST, ABT1, ZNF207, SYNE4, OR2C1, WFIKKN2, CPM, PDZD7, CPXM1, TMEM218, ADAMTS18, GALR1, BRICD5, SLCO1A2, SSC5D, TMEM41A, TATDN2, STMND1, JADE2, CCDC28B, SHANK1,
EML2, ATP7B, GPX6, NKX3-2, PITX3, NINL, CCL20, INSIG1, CCDC170, H2BC26, DACT2, TMTC4, CCL24, ACSM5, ZDHHC1, IFT70B, RAMAC, TOM1, EFNA3, SNTN, VWA3A, CHRM4, CLGN, RIC8B, BPIFB3,
OMP, TAC4, KCNC4, ELAC1, CFAP65, ABCA17P, OBP2A, STOML3, S100A5, TEX56P, LRRC3B, KIF2B, SEC14L3, A1CF, TMEM212, KIRREL2, EBF3, EBF2, MUC5B, DCDC1, OR10A3, MANEA, FEZF1, NRN1L, FOXI1,
RNF43, SHC2, FGF23, UCN2, CARNS1, KCNS1, KLHL5, DYRK1B, OR2Z1, SCN3B, HOMER2, GNG8, LHX2, ADAM18, KLHL10, UGT2A1, GRAMD1C, SCGB1C1, CDKL4, CNGA2, ADCY10, KCNA5, AK7, ANO2, ENKUR,
SLC60A1, CYP2G1P, DCX, EEF2KMT, CNGA4, PDE4A, SPEF1, PRR30, NKX6-3, CFAP210, IL17B, WDSUB1, TOGARAM2, ANGPTL6, MORN1, FASTKD2, IFT81, PROP1, C16orf89, ELL3, GALM, ATP6V1B1, H2BP2, ATF5, IL22RA1,
NME3, ANKRD65, AGXT, DNMT3A, CFAP20, QSOX1, ACKR4, NXF3, IL33, CPXM2, RUFY4, CEP63, GNG13, CFAP141, NME5, FRAT1, STOM, RTP3, ATP2B4, DMBT1, PCDH12, PHLDA1, SPAG11B, IFT54, GNAL,
ARHGDIG, CCDC3, RAB36, EAF1, RFK, DNAH5, IMPDH1, EEF1AKMT2, PDE7B, GPR155, LRRC45, CASR, LOC101928220, SUN1, SSTR3, RABL2A, GALNT7, KCNRG, CRISP1, PGPEP1L, ADRA2A, FAIM, LMAN2L, BGLAP, IFT88,
MFAP3L, SVOPL, SPMIP6, SLC22A20P, PRCC, TEX15, FOXJ1, ELMOD3, ZNF416, EPYC, VPS8, CLRN1, SPATA16, KIAA1755, MMP28, EBF4, GADL1, MYMK, MUC5AC, DRC2, ITPRID1, AGR3, CCDC33, DYNLT4, ODAD4,
CCDC146, UNCX, CNTN4, ADGB, CHRDL2, TMPRSS12, CFAP69, RIIAD1, UMODL1, TTLL6, ATP8B3, KIF27, CFAP52, RTP2, SRD5A2, TCP11, TICAM1, HOATZ, SUN5, ABCA13, CIMIP4, FAM161B, MORN5, PACRG, SP8,
FAM217A, FSTL5, ACTBL2, SULT1C2, EPN3, FMO6P, RTP1, NKX2-4, BPIFB4, RGR, C17orf58, ODAD3, CFAP90, MAP3K19, BRDT, PCDHB1, ERICH3, PON1, SLC14A2, CFAP263, CDH26, LRRC23, CYP1A2, CFAP126, C11orf97,
ASCL3, DYRK4, ACBD7, BMX, RNF183, MRPS21, GABRP, KYAT3, RD3, DCAF6, EFHC1, JAKMIP3, TLCD1, SOST, RSPH9, C2orf81, COL11A1, DMC1, SYNC, IFT172, RGS11, FAM131C, SUN3, WDR31, RSPH4A,
OR4L1, TNNI3K, SERPINA6, ENOX2, RAF1, DYNLRB2, MGMT, CCDC181, PLA2G2C, ATP2A3, NCAPG2, TPD52L1, HYDIN, PCP4L1, CAMK2D, HMGN3, MACO1, OSCP1, SARAF, SMIM5, TM9SF3, PDE6D, DRAM2, GLDN, ACP2,
DPM3, NTF3, ST6GAL2, RAB4A, FBXL21P, HLTF, BPIFA1, EPHX1, LRTOMT, UFM1, SLC39A9, SAXO2, RETREG3, TRIM66, SLC16A11, SHROOM3, RGS5, BAZ2B, BLOC1S1, CBX3, KBTBD3, SKIC2, SGPL1, SWSAP1, ELOF1,
GALNT14, FAM3C, CALM1, GORASP2, SELENOT, CMIP, POMGNT1, IFT38, GGT7, MORN2, SKP1, PCOLCE2, CYB5A, MXD3, MMGT1, MS4A3, ABHD16A, PIP, AQP5, PGLYRP1, CFAP95, CIMIP2C, PRSS36, CCDC63, EDN3,
LTB4R2, MARVELD3, CXCL5, SPA17, ELF5, REG3G, ATP13A5, NDP, LTF, GTSF1, CCDC40, EGF, CFAP70, SLC5A8, CA6, DNALI1, ZNF341, NHERF4, AZGP1, SPACA9, FAM216B, MDH1B, TMPRSS6, CROCC, ZFAND4,
SELENOM, CYP4F8, RSPH1, C10orf53, SERPINF2, BARX2, SPAG6, DLX5, FZD8, ECRG4, TEKT1, TEKT4, ATP6V1C2, ZNF474, TCF15, CFAP206, COCH, GALNT15, CIMAP3, FBXO17, SLC22A2, RAVER2, ALX3, CD164L2, CLIC6,
PPIL6, CBX4, CFAP100, ZC3H6, CCS, ATP6V0A4, PGRMC1, ATOX1, NHLH1, QPCTL, GSTM1, TRAM1, TMED9, PHTF1, SERPINB11, SLC31A2, FAM3A, SSX2IP, EFCAB3, GSTA3, ZNF688, LRRC8D, KCNE1, TMBIM6, ARL16,
PLEKHB1, KIF5B, RNF185, TNFSF8, SLC66A3, SDK1, CBLC, MAPKAP1, CIMIP5, MYO6, RABGAP1L, FFAR1, NPHP1, MIEN1, ADAMTSL1, PAQR6, KIF6, TMEM67, PADI2, MCOLN3, NEK5, SPRR3, ELF3, IMMP1L, NSG1,
GRIN3B, PPP1R15B, BCL7A, GPD1L, SULT1E1, AKR1A1, PCGF2, TRIM24, USP38, POR, INMT, SLC34A1, ADIPOR1, ZMYND10, TMT1A, KLHL25, DPYSL5, TTC39A, MIA3, CABP4, ATP6V1E2, RTL9, FAM170A, DPYD, ABCC4,
ANTXRL, SDF2L1, TMEM242, TWSG1, CYP2F1, GCNT2, IL17F, BBS4, CFAP43, SLC12A2, CC2D2A, CADPS2, SLC46A3, CFC1, SERP1, WBP1, ACP7, LRBA, NDUFAB1, FCGR1A, CDC50B, CASP6, MEGF11, CYP4V2, PBLD,
CDHR3, UPB1, FMO3, CAPSL, MATCAP2, PPP1R36, NXNL2, PIERCE1, RASEF, LOC101929469, KRT82, MSH4, EVX1, TMC5, FOXO6, BHLHA15, ASB10, LYPD2, TRIM45, ABO, DIO1, CFAP45, NEU2, FAP, DNAI4,
IBSP, CSN2, CYTL1, DTX4, IL1B, DRC11, EYA4, FETUB, SEMA3G, SOX30, SLC25A35, TMIGD1, UBAP1L, FABP7, HDC, RSPO1, NTAQ1, PTPRK, FGGY, ORMDL3, TMX1, IFT80, BPHL, DRC1, SLC23A2,
TMEM44, ZSWIM4, FHIP1A, STOX1, ALDH2, C17orf100, MIB1, ADRA1A, SYT15, GNE, STMN4, IFNB1, LSMEM1, SPCS3, DNAI3, ABHD14B, VANGL2, MARF1, CETN2, REM1, CACNA1B, DNAH6, BKGD, KIAA1549, ARMC3,
HERPUD1, SPMIP3, DENND6B, PSEN2, GRSF1, ERBB4, RAB28, SPO11, NMU, SFMBT2, OR4M1, OR56B4, HDAC10, AQP3, NLRP9, STUB1, SYNE2, RMDN3, MYL4, JTB, SLC35B1, RBP1, ZMYND12, MOSPD3, IFT52,
CHGA, GOLPH3, IP6K2, IQCE, DDOST, ZNF385B, KRT23, DCST2, MGAT3, NAT9, S100A1, PSMF1, IHO1, SLFN13, ZNF516, SEC11C, TAS2R4, RANGAP1, NUPR1, PLEKHA4, TRERF1, VPS54, CD164, IRF2BPL, WFDC2,
TCIM, CLSTN2, IFT43, CFAP251, IFT27, VRTN, MRPS34, RERG, CPLX3, SPCS2, NUCB2, UTS2, DCAF11, FBXO36, VSX2, AANAT, FADS6, DCC, HDGFL1, CLDN10, SSR3, ATP6V1G1, UFC1, CCNC, ARL1,
MKX, LAIR1, FSIP1, SLC25A16, CATSPERZ, DNAH11, ARL6, SOX2, KCNMB2, TTC8, SLC17A9, CYP3A7, OTX2, CFAP161, INHBA, CDHR1, TFF2, ROPN1L, DNAH9, INSM1, SLITRK6, MACROD1, MMP24, MMP7, RGS2,
LRRC56, MUC20, KATNIP, SFRP2, NUDT22, C11orf16, SELENOK, KRT20, OLIG2, CFAP299, DNASE1, FLRT1, AK8, TMEM213, TIMM10B, TMEM53, TSPAN1, PARP16, MANSC1, LRRN1, NOTCH2, PYCR1, SFRP1, NCAM1, TSPAN12,
SLC15A2, SACM1L, SEC23B, CREB3L1, TRPS1, SMIM23, IL17C, CYP39A1, OR10X1, BEGAIN, CLPTM1L, ADPRH, TM2D3, ARL14EP, CCDC13, SLC12A8, NUDT13, CYP1A1, KCNJ5, FOXC1, TAX1BP1, BPIFB2, SELENOS, SEC14L2, CYB561,
VSIG4, ZBTB10, TTC34, ID4, FAM221A, LRATD2, NTRK1, EDEM3, SEC63, ATP1A1, RHOQ, DYNLT2B, MCF2L, OR51E1, HEY1, TUBB4B, APOD, ASXL3, TRABD, ALDH3B1, MUC4, PDIA3, ADAM29, CASS4, RSPH14,
MFAP4, TMEM107, OR2V1, GOLPH3L, OR10A5, ABCG1, SOX1, SPECC1L, RARB, CNPY2

Low expression (527):
ANKRD39, PIK3R4, B3GNT9, INKA2, ABCF3, PPIL2, EGR2, XPO7, PTPN23, USP20, THAP3, SNX24, ELL, H2BC6, ARHGAP27, ZNF335, ADAM33, EPHA6, ATXN7L1, GNB4, OPALIN, PMFBP1, SRPK1, SLC66A1, C14orf93,
ALKBH5, MED17, HEATR1, ESX1, UGCG, RHEBL1, QTMAN, BAALC, PITPNM2, PXMP2, PI4K2A, PLCXD1, HTT, WBP4, TRIP13, RPL31, SNX29, GPATCH8, DUS3L, GNL3L, GPR27, AP3B1, SGO2, SMG8, MYO9B,
KANSL2, FBH1, KLF11, AMPD2, SUSD1, PLEKHO2, RIOX1, CLSPN, KCNJ14, GPR107, LFNG, CCDC70, KBTBD4, SUGCT, GSKIP, DND1, ZNHIT3, SHLD1, DUS2, GUCY1B1, BCS1L, MAN2B1, UGT2B28, UROC1, SPHK1,
CRCP, RPP38, SART3, FEZ2, COX4I2, GJA9, ULK1, MRGPRG, TRAF7, TMEM116, ROM1, KLF16, AP1M1, GTF2H2, ABHD11, MAP2K5, VN1R4, FOXN2, SSH2, MTFP1, STN1, RRP15, ATP4A, NLGN2, POLM,
UTS2R, NOA1, C19orf47, STT3A, NPC1L1, ELP6, SLC13A2, USP19, TTC19, BLOC1S4, GLUD1, CHEK1, CCDC166, SIRT4, TMEM229B, TRMT6, MAN1A2, UBE2R2, FAAP100, E2F3, KANK3, NAA38, DCPH1, ZNF35, WNT3A,
ARIH2, RABIF, TBC1D23, C1orf105, SLC9B2, GARRE1, GOPC, PEX26, PDCD6IP, STYXL2, MUTYH, MBOAT7, PIP4P1, CRKL, CACUL1, IDUA, ZCCHC4, TXN2, PTPN21, PSME3, MS4A13, ROCK2, INPP5A, ACTR1A, HPSE2,
CTPS1, EIF2AK1, SOX3, MIS18BP1, FIBP, DPCD, TDRD9, AP1B1, GPR62, DENND4B, PTGER4, LGI4, LYRM4, H1-9P, CARD11, RRP7A, ANAPC5, TOM1L2, HAND1, BCL7C, KAT7, SLC19A2, MAD2L1BP, IGFALS, LYPD5,
RABL3, HCFC2, NR2E3, TRMT13, MKKS, EEF1D, HHEX, PLCG1, LCN12, RDH11, POMP, RAD9A, DMAC2, GNAI2, HSDL1, KBTBD2, UBASH3A, IKZF1, DHRS2, POC5, TEX19, CHAT, CACNA1I, SYNPO2, GRK2,
DDI1, RAD23B, USP45, URGCP, MAPDA, PITRM1, FAM13B, PHRF1, UBIAD1, TTLL5, TRIP12, TMEM185A, GNL3, PRIM1, PRMT5, PYGO2, ODF4, HTRA2, BAP1, BOP1, CDK7, FBXO38, ZNF236, SLC5A6, SRSF11,
RPAP1, RPL7L1, UBE2V1, SOX12, STX11, PCNX3, USP35, RHOB, WDR81, LTC4S, SETDB1, TSC22D2, RAD1, CSF2RA, GREM2, POLD1, PKD1, NRM, USP14, KRTAP6-3, LNX2, RXRG, UTP20, ACTR3, CIZ1,
PFKFB1, SCML4, C1orf52, KGD4, MRPL9, TRIM11, PON2, NOP56, ZDHHC18, RPAP3, LENG8, ZNF22, ACCSL, COX18, LRCH3, WWP1, KMT2B, PKLR, CYB5D2, ANKRD45, KLHL18, HAAO, PRL, HACE1, CCNL2,
C2orf42, TATDN1, PRMT9, GGNBP2, SIVA1, MCMDC2, PPP2R5A, RAP1B, RNF187, TEAD2, KLHL32, MARK3, HSPA12A, TRNT1, EPS15L1, SNX27, HARBI1, GHDC, HMG20A, TRAM2, OR3A3, DDA1, TSC1, SPRED2, SLC35B4,
SUGP2, TLL2, DCUN1D3, PRDM2, DHX34, BAIAP2, ACE2, FBXO7, WARS2, RAB35, HYI, POPDC1, RNF216, PPP1R8, PRR23A, DRC8, MTHFD1L, ZCCHC10, ZC2HC1B, FLYWCH1, WBP11, UBAP1, MYLK2, RBPMS2, CERT1,
CHSY3, SMG9, CEP20, ZC3H8, HMGCL, TSR1, SETD1B, FGF22, PANK3, ADORA1, METTL21A, TRIM46, SMURF1, DHX33, MED27, ZMYM6, GTF2IRD2, APBB3, ONECUT1, FOXJ2, ADAMTS14, BIRC2, RBM20, ATP2B1, CDC14B,
PRELID3B, PIKFYVE, MAP1B, PRMT6, EMID1, RALYL, AFG3L2, SQSTM1, CARM1, FAM120C, QRSL1, PLEKHO1, MICOS10, HLX, WNT1, SSTR4, RBM34, BMP4, STXBP5, RNFT2, PPP4R4, APOL6, CHCHD4, PEX5, DCUN1D5,
GOLGA7, CDKL5, FGD5, NARS2, KIAA1614, MED1, WDFY1, DHX38, ELFN1, PROSER1, RGS17, GPR135, HSPBP1, ARL5B, ARHGEF11, MEMO1, DDX10, MAP3K7, VWA8, CERS3, DNAI2, DR1, PMS2, TRAPPC6B, DIP2B,
PATL1, SENP2, AAAS, PGM2, CPNE1, CPT2, HPS3, HIGD1C, PIK3C3, MCPH1, USP13, HSD17B7, KIF9, ZNF648, LRRTM1, FBXO41, MAP3K9, USP36, CORO2B, JPT1, DDX24, RBM4, NFRKB, RFX5, AFG1L,
IPO8, DTNBP1, DFFA, LSM10, CASKIN1, TCERG1, APPBP2, ARMCX6, ERP44, PHYHIPL, HES2, PDHB, CAPZB, CCDC71, SARS1, AHDC1, CEP170, SETD6, JMY, DOK7, HEATR3, TSR2, PJA1, NUP58, ENPP6,
SPAG5, CABLES1, NPAT, YDJC, FNDC5, MFN2, MLXIPL, PIP4K2B, MRPL37, E4F1, PROCR, RASA3, ZDHHC3, PAPOLB, DCAKD, RBCK1, GAREM2, LSAMP, CENPI, SPATA2, CSNK2B, CAMSAP1, SEC23A, RILP, PCYT2,
APEH, NPL, TRIM27, ZNF770, DNTTIP2, PDYN, GTF2H4, NDUFS1, GMEB2, CHST3, GRK6, GPRC5C, CCNF, TFIP11, PPIL4, PTH1R, CDC27, GHRHR, MAP2K1, KCNH2, RRS1, CNIH4, UCK1, UGT3A2, BCL2L13,
CDK8, ALLC, HPS4, RAI1, NPY1R, TBC1D22B, CNOT8, APLN, MAP2K2, PHACTR4, C9orf85, FBXO28, DUS1L, CNTN2, DRP2, TBC1D21, BIN1, UBE3A, RAD51D, GIMAP6, ZFP3, YWHAG, PLXDC1, ADCYAP1, UBAC1,
ABCB11, PEX13

Set: septal organ
